GO term: negative regulation of high-density lipoprotein particle clearance
Species: Rattus norvegicus
Database: Gene Ontology annotations
Description: Any process that decreases the rate, frequency or extent of high-density lipoprotein particle clearance. High-density lipoprotein particle clearance is the process in which a high-density lipoprotein particle is removed from the blood via receptor-mediated endocytosis and its constituent parts degraded.
Identifier: GO:0010987
Parent terms: is a regulation of high-density lipoprotein particle clearance; is a negative regulation of lipoprotein particle clearance
Regulates: negatively regulates high-density lipoprotein particle clearance
Aspect: biological process
Evidence codes: IBA biological aspect of ancestor; ISO sequence orthology

Genes annotated directly (4):
- Mir223 (microRNA 223): involved in, ISO
- Apoc3 (apolipoprotein C3): involved in, IBA; ISO
- Mir185 (microRNA 185): involved in, ISO
- Mir96 (microRNA 96): involved in, ISO
